SODIUM HYDROXIDE
Homo sapiens, DSigDB

Evidence: text mining of abstracts

Genes named with it (29):
- TRAPPC9 (trafficking protein particle complex subunit 9): PMID 19828719, 21780512, 21982851, 24685494, 19760200, 21311604
- LYZ (lysozyme): PMID 23234475, 21700271, 24126934, 23201775, 22612923, 23629536
- CFB (complement factor B): PMID 23811067, 24705008, 23867917, 24334147, 23968512, 24045173
- ACKR5 (atypical chemokine receptor 5): PMID 24630055, 24169042, 22363499, 23987346, 20847117
- DNER (delta/notch like EGF repeat containing): PMID 23489604, 20869158, 23388152, 20362322, 23066223, 23571113
- CSN2 (casein beta): PMID 23537832, 24024687, 22339027, 22393720, 23023145
- MMP9 (matrix metallopeptidase 9): PMID 22579703, 23106861, 23433350, 22065919, 24790856
- CYLD (CYLD lysine 63 deubiquitinase): PMID 20045661, 22103208, 23131638, 22516696, 22088978, 23500417
- BBS9 (Bardet-Biedl syndrome 9): PMID 23451509, 23683397, 24731378, 23154887, 22950367, 24000748
- TXN (thioredoxin): PMID 20665521, 23757027, 24114779, 23408807, 24224609
- TNF (tumor necrosis factor): PMID 21991821, 22860196, 22363499, 24488127, 22300539
- SNRPB (small nuclear ribonucleoprotein polypeptides B and B1): PMID 20638277, 23073096, 20705999, 23266854, 24684816, 21168957
- PLXNA3 (plexin A3): PMID 24822448, 23873695, 21570827, 23201520, 21992820, 20567610
- CMPK1 (cytidine/uridine monophosphate kinase 1): PMID 21761051, 19946150, 24307405, 22905566, 23587264, 23010130
- TYR (tyrosinase): PMID 19663663, 19663663, 20506653, 22572404, 20725650, 20725650
- DSC2 (desmocollin 2): PMID 22402247, 23044197, 24245137, 23766957, 23954657, 20356227
- NPHS1 (NPHS1 adhesion molecule, nephrin): PMID 23931091, 23928270, 21822731, 24016229, 20122664
- GTF2A1L (general transcription factor IIA subunit 1 like): PMID 21592748, 20695591, 24631547, 20659533, 21909642, 20857956
- TBX1 (T-box transcription factor 1): PMID 20639115, 23044197, 23978705, 21684304, 21937055, 21324726
- PHETA1 (PH domain containing endocytic trafficking adaptor 1): PMID 23266854, 20716486, 20931416, 23311136, 20116922, 19773161
- FN1 (fibronectin 1): PMID 24940563, 23151037, 22361964, 23775820, 19635598, 23010130
- ALB (albumin): PMID 20080373, 23629536, 23780225, 24191871, 21819483, 23258332
- VEGFA (vascular endothelial growth factor A): PMID 21242701, 21203344, 20680097, 23106861, 23387987, 23387987
- PRDX2 (peroxiredoxin 2): PMID 24032663, 21112058, 22519670, 21062360, 23311930
- USO1 (USO1 vesicle transport factor): PMID 20667719, 23044197, 23978705, 20131759, 23707846, 23186676
- IL6 (interleukin 6): PMID 21991821, 24266377, 23716625, 23716625, 22202808, 22744837
- LDHA (lactate dehydrogenase A): PMID 23798150, 21168571, 24048362, 22171161, 22156122, 22071197
- PSMA7 (proteasome 20S subunit alpha 7): PMID 21648401, 23721192, 24491842, 24188839, 20659533, 22744837
- NR4A3 (nuclear receptor subfamily 4 group A member 3): PMID 24971393, 22507904, 23131625, 20621411, 23644065
